postsynaptic density assembly
Danio rerio, ZFIN single-gene phenotypes, by affected structure or process

The aggregation, arrangement and bonding together of a set of components to form a postsynaptic density, a region that lies adjacent to the cytoplasmic face of the postsynaptic membrane at excitatory synapse.

Identifier: GO:0097107
Synonyms: post synaptic density assembly; post-synaptic density assembly; PSD assembly
Parent terms: is a postsynaptic density organization; is a postsynaptic specialization assembly; part of excitatory synapse assembly
Aspect: biological process

Genes whose perturbation gives this phenotype (1):
- ush1c (Usher syndrome 1C): (disrupted) AB + MO1-ush1c ZDB-PUB-110719-25
